dengue disease
Homo sapiens, Rat Genome Database disease ontology annotations

A viral infectious disease that results in infection, has material basis in Dengue virus (Orthoflavivirus denguei), which are transmitted by Aedes mosquito bite. The infection has symptom fever, has symptom severe headache, has symptom severe pain behind the eyes, has symptom joint pain, has symptom muscle and bone pain, has symptom rash, and has symptom mild bleeding.

Identifier: DOID:12205
Synonyms: Break Bone Fever; Breakbone Fever; Classical Dengue; Classical Dengue Fever; classic dengue; dengue
Parent terms: is a Flavivirus Infections; is a Viral Hemorrhagic Fevers; is a Arbovirus Infections
Child terms with annotated genes: dengue hemorrhagic fever (12)
Evidence codes: EXP inferred from experiment; IAGP association of genotype and phenotype; IDA direct assay; IEP expression pattern; ISO sequence orthology

Genes annotated directly (13):
- IFNL1 (interferon lambda 1): ameliorates, IEP PMID:28238051
- IL33 (interleukin 33): severity, ISO PMID:30098206
- F2 (coagulation factor II, thrombin): IDA PMID:22138554
- IDO1 (indoleamine 2,3-dioxygenase 1): treatment, IEP PMID:31821895
- FCGR2A (Fc gamma receptor IIa): severity, IAGP PMID:26240159
- IL33R (interleukin 33 receptor): treatment, ISO PMID:30098206
- MIR21 (microRNA 21): IEP PMID:26941580
- CD209 (CD209 molecule): EXP from CTD PMID:15838506; IAGP from ClinVar PMID:25741868 | severity, IAGP PMID:16274635 | susceptibility, IAGP from OMIM
- MAPK8 (mitogen-activated protein kinase 8): ISO PMID:28188818
- CXCR2 (C-X-C motif chemokine receptor 2): treatment, ISO PMID:30098206
- STAT2 (signal transducer and activator of transcription 2): susceptibility, ISO PMID:21075352; ISO PMID:21379341
- GC (GC vitamin D binding protein): IEP PMID:19845402
- MIR146A (microRNA 146a): IEP PMID:26941580

Further genes annotated to more specific terms (9):
CD1D CLEC5A IL21 KIR3DS1 MICB OSBP PLCE1 SLC6A4 TAP2
